Organism: Homo sapiens
Source: miEAA, miRWalk GO mature

microRNAs (18):
hsa-let-7a-5p hsa-let-7e-5p hsa-miR-1-3p hsa-miR-124-3p hsa-miR-1301-3p hsa-miR-192-5p hsa-miR-193b-3p hsa-miR-195-5p hsa-miR-215-5p hsa-miR-26a-5p hsa-miR-331-3p hsa-miR-34a-5p hsa-miR-423-3p hsa-miR-589-3p hsa-miR-615-3p hsa-miR-9-5p hsa-miR-93-3p hsa-miR-93-5p

microRNA set: GO0032437 cuticular plate
